Organism: Homo sapiens
Source: Harmonizome dataset GWASdb SNP-Disease Associations
Set type: disease
Association: gene-disease associations by manual GWAS curation
Measurement: genetic association by data aggregation from genome-wide association and other genetic association studies

Genes (14):
- DCC (DCC netrin 1 receptor)
- CNTN4 (contactin 4)
- KIAA0825 (KIAA0825)
- PSD3 (pleckstrin and Sec7 domain containing 3)
- ATP10B (ATPase phospholipid transporting 10B (putative))
- KIRREL3 (kirre like nephrin family adhesion molecule 3)
- HERC6 (HECT and RLD domain containing E3 ubiquitin protein ligase family member 6)
- PGAP1 (post-GPI attachment to proteins inositol deacylase 1)
- C2orf66 (chromosome 2 open reading frame 66)
- MAB21L4 (mab-21 like 4)
- ERC1 (ELKS/RAB6-interacting/CAST family member 1)
- GRID1 (glutamate ionotropic receptor delta type subunit 1)
- TGFBR1 (transforming growth factor beta receptor 1)
- DSCAML1 (DS cell adhesion molecule like 1)

Gene set: biliary tract cancer
A gastrointestinal system cancer that results_in malignant growth located_in the gallbladder or located_in the bile duct. (Human Disease Ontology, DOID_4607)
Link: http://jjwanglab.org/gwasdb/gwasdb2/gwasdb2/go_trait/DOID:4607
